Organism: Canis lupus familiaris
Source: Gene Ontology annotations
Aspect: biological process
Evidence codes: IBA biological aspect of ancestor; IEA electronic annotation

Genes annotated directly (4):
- SELENOI (selenoprotein I): involved in, IEA
- AGPS (alkylglycerone phosphate synthase): involved in, IEA
- PEDS1: involved in, IEA
- GNPAT (glyceronephosphate O-acyltransferase): involved in, IEA; IBA

Further genes annotated to more specific terms (2):
LPCAT2, CHPT1

GO term: ether lipid biosynthetic process
The chemical reactions and pathways resulting in the formation of ether lipids, lipids that contain (normally) one lipid alcohol in ether linkage to one of the carbon atoms (normally C-1) of glycerol.
Identifier: GO:0008611
Synonyms: ether lipid anabolism; ether lipid biosynthesis; ether lipid formation; ether lipid synthesis
Parent terms: is a lipid biosynthetic process; is a ether lipid metabolic process; is a glycerol ether biosynthetic process
Child terms with annotated genes: platelet activating factor biosynthetic process (2)
